Organism: Mus musculus
Source: Gene Ontology annotations
Aspect: molecular function
Evidence codes: IBA biological aspect of ancestor; IDA direct assay; IEA electronic annotation; IMP mutant phenotype; ISO sequence orthology; ISS sequence or structural similarity

Genes annotated directly (7):
- Acp1: enables, IDA PMID:1914521; IDA PMID:198184; IDA PMID:7323947; IDA PMID:7444718; 2 more
- Acp2: enables, IDA (occurs in peritoneal macrophage) PMID:11168643; IMP PMID:11731469; IMP PMID:15503243; IDA PMID:1914521; 5 more
- Acp3: enables, IEA; ISS; IBA; ISO; 1 more
- Acp4: enables, IBA
- Acp5: enables, IDA (occurs in peritoneal macrophage) PMID:11168643; IMP (occurs in peritoneal macrophage) PMID:11168643; IMP PMID:11731469; IMP (occurs in osteoclast) PMID:8898228; 4 more
- Acp7: enables, IEA
- Mdp1: enables, IBA

GO term: acid phosphatase activity
Catalysis of the reaction: an orthophosphoric monoester + H2O = an alcohol + phosphate, with an acid pH optimum.
Identifier: GO:0003993
Parent terms: is a phosphatase activity
